Organism: Mus musculus
Source: ChIP-Atlas target genes
Method: ChIP-seq peaks within 1 kb of the transcription start site, averaged over public experiments; at most 1,000 genes are listed

Genes ranked by mean peak score (1000):
Fyco1 9430015G10Rik Zcchc8 Lcorl Dync1i2 Nedd8 Gmpr2 Krr1 Ddx23 Calcoco1 Sspn Zcwpw2 Azi2 Smim30 Nudt13 Tmem115 Wbp2 Rexo2 Dffa Rab29 Bcl2l12 N4bp2l2 Timm21 Fbxo15 Sec61a1
Hsph1 Sharpin Maf1 M6pr 1110004F10Rik Pierce2 Ccpg1 Smarcal1 Banp Ifrd2 Kbtbd7 Nop14 Grk4 Phf12 Derl1 Pafah2 Tmtc3 Cep290 Ttc41 Hsp90b1 Unk Usp5 Cdca3 Usp48 Ifrd1
Chmp4b Qtrt2 Ccdc191 Cep128 Bub3 Vcpip1 Htra2 Pprc1 Tarbp2 Fastkd1 Atp5po Naa38 Cyb5d1 Ctdp1 Rabac1 Wnk1 Wasf1 Cdc40 Trak2 Rpp30 Prcc Fbxo48 Scrib Hes1 Zmat5
Uqcr10 Asmt Tmem160 Syt3 Gtpbp2 Mmachc Ccdc163 Ctu1 Ints9 Hmbox1 Ccdc77 Tsnaxip1 Ranbp10 Clpb Josd2 Gatb Zfyve1 Scaf1 Cic Dgat1 Phf13 Slc27a4 Timm13 Zfp1 Prpf4
Cdc26 Ralbp1 Fam185a Ccdc146 St3gal2 Nutf2 Ttc13 Arv1 Ric8b Tmem43 Chchd4 Crcp Phb1 Fdps Pa2g4 Rubcn Nudcd1 Eny2 Taf6 Cnpy4 Aplf Smim13 Sfi1 Gfus Fbxo9
Cilk1 Ca11 Rpgrip1l Fto Btrc Ncln Rnaseh2c Setmar Fis1 Lta4h Smpd3 Phlpp1 Wdpcp Mdh1 Dffb Ppcdc Zfp637 Nprl2 Cyb561d2 Ccp110 Srprb Dcps Desi2 Cdk5 Rangap1
Sec11c Crebl2 Capn15 Gtf2i Tufm Cep104 Zdhhc14 Sirt2 Nfkbib Polk Cert1 Fem1a Sdccag8 Cep170 Alkbh8 Usp40 Hbp1 Sf3b5 Gpank1 Csnk2b Vrk1 Edem2 Zscan22 Men1 Snx16
Tfeb Oasl1 Csrnp2 Mrps25 Gsk3a Kpna3 Txnip Snx27 Dand5 Abcb8 Invs Erp44 Prmt6 Tmem245 Thyn1 Acad8 Tmem129 Tacc3 Vipas39 Ahsa1 Rpia Bub1b Tfap4 Ndc1 Ubqln4
Lamtor2 Zfp46 Tmem11 Rab30 Prune1 Zup1 Gtf2h4 Zfp354c Thrap3 Ciao2a Gspt1 Birc5 Bod1 Nbr1 Brca1 Rpp40 Ptprf Rps29 Fntb Fbxw11 Pcm1 Pnkd Lck Aamp Mindy1
Clp1 Kif13b Sympk Foxa3 Pan2 Cnot4 Rab1a Serpini1 Pdcd10 Mrpl34 Mitf Katnal1 Itpr1 Rab5b Acadvl Ap2s1 Serbp1 Fbf1 Alg14 Daam1 Dnm1l Zfp189 Mrpl50 Zfyve19 Luc7l
Dnajc17 Cep97 Pemt Slc9d1 Dcun1d2 Sel1l Wdr12 Carf Cnot10 Ap2m1 Fam222a Usp35 Kctd21 Abraxas2 Ggps1 Arid4b Cpsf1 Stk25 Cnih4 Rfx1 Cant1 Inpp5b Slc29a2 Flad1 Acp6
Nrde2 Max Slx4ip Ormdl3 Pde6d Cops7b Rdh14 Neil1 Kif20a Brd8 Cdk19 Cdca4 Ociad1 Tbc1d8b Cwc22 Haus6 Zranb3 R3hdm1 H4f16 Abhd2 Mrpl44 Mtg1 Fbxo46 Pank4 Ywhag
Dynlt2a2 Dynlt2a3 Rpl30 Stau1 Dynll1 Palb2 Dctn5 Ing3 Tepsin Ndufaf8 Snx17 Eif2b4 Art2b Zfp94 Clec16a Bmp2k Tial1 Tssc4 Gpt2 Tcte3 Tmem258 Fen1 Zbtb11 Txlna Fam193a
Atp5mf Letm1 Dus3l Cox7c Timm22 Vps50 Bicd2 Tnfaip1 Ift20 Aak1 Rptor Nmt1 Snrpd3 Gucd1 Sugp1 Mis12 Mau2 Derl2 Pofut2 Mrps11 Mrpl46 Sirt3 Psmd13 2210016L21Rik Snapin
Tcp1 Mrpl18 Mrpl21 Ighmbp2 Ermard Sap30 Fam168a Gemin6 Pcid2 Cul4a Plekha1 Xrra1 Spcs2 Edem3 Erdr1x Borcs7 Ermardl1 Txlng Pabpc1 Brd3 Ndufa3 H4c3 Phf23 Mkks Rpl18a
Mtmr2 Smg8 Zfp850 Mpp7 H4c11 Pank3 Tom1 Praf2 Ermardl2 Ift70a1 Dgcr8 Pabpn1 Lmnb2 Prkci Kbtbd6 Tmed9 Lrpprc Eloc Vapa Tmed5 Ptdss2 Ccdc18 Ppp1r12b Ncbp2 Ncbp2as2
Dnajb12 Srrm2 Zfp607b Gpkow Armh3 Zfp687 Cd82 Yipf2 Timm29 Slc3a2 Ahcy Ndufa5 Asb15 Mrpl39 Sik1 Slc39a3 Ahcyl2 Skp2 Lmbrd2 Otud4 Sik3 Pafah1b2 Kansl1 Mtf2 Eif2ak3
Khsrp Poc1a Cdk5rap2 Cnot1 Mrpl1 Smim11 H4c18 Morf4l1 Akirin2 Drg2 Ubr2 Capn10 Rbm6 Gtf3c3 Zfp738 Tpr Odr4 Ppme1 C2cd3 Sp2 Rab5c Tex14 Mrpl3 Chchd3 Ndufs7
Psmg3 Rgl2 Kif11 Ube3c Zswim9 Npas4 Lig1 Ccdc57 Mettl26 Zw10 Tmx4 Ppil4 Calr3 1700030K09Rik Galm Xpot Rab40c Ncoa3 Tatdn3 Nsl1 Itprip Cdkn1b H4c12 Nup133 Trim29
Ablim2 Eif4ebp2 Tmem161a Osbp Med6 Ppp2r5b Dpf1 Fam227b Dtwd1 Rpl9 Lias Nop16 Higd2a B4galt7 Ado Opa1 Ndufa9 Zfp317 Atp5f1b Ttc33 Mrps18c Helq Ppp1r13l Sirt4 Dhx33
Pomt2 Gstz1 Fam149b Ecd AI467606 Rnf187 Tysnd1 Lonp1 Catsperd Ist1 Trap1 Hnrnpc Ctf1 Sypl1 Ptcd2 Mrps27 Micos13 Chd4 Rapgef6 Chchd2 Ncdn AU040320 Rbm41 H4c4 Dcp1a
Wdr90 Ankhd1 Ttc4 Supt4a Jund Tomm22 Tmem127 Ciao1 Trir Ptrhd1 Cenpo Kmt2a Zfp24 Polr1g Commd9 Taco1 Ndufs3 Kbtbd4 Timm44 Mettl14 Scamp4 Adat3 Tecpr2 Cinp Utp3
Pin1 Nfatc2ip H4c9 Ubac1 Tmbim6 Sertad3 Stx16 Srpra Foxred1 Ap1g1 Eapp Taf9 Rad17 Ak6 Sesn1 Cep57l1 Ankrd54 Atp5f1d Rbm8a Phf5a Aco2 Stip1 Psmb5 Ccnt2 Polrmt
Thoc6 Ndufb5 Mrpl47 Hcfc1r1 Ubr4 Mrpl42 Zfp729a Zfp143 Eif5 Bbs9 Ap2a1 Chlsn Sf3b2 Psmd3 Cpap H4c14 Crbn Sac3d1 Rpl15 Nkiras1 U2surp Tshz2 Nmnat1 Lzic Fbxl19
Mrm3 Glod4 Slc35b4 Txnl4b Dhx38 Gtf2h3 Eif2b1 Ppm1b Os9 Mettl25 Ccdc59 Tmem143 Syngr4 Ankle2 Slc38a9 H4c8 Gpr108 Sgf29 Canx Rab11b Sap30bp Recql5 Mrpl30 Mitd1 Dtx2
Casc3 Mib2 Wdr46 Pfdn6 Cyth2 Pex3 Ngdn Adat2 Supv3l1 Ints14 Ensa Cc2d1a Cbx1 Brme1 Pon2 Katnb1 Srp19 Rnf149 Abcc5 Nsfl1c Camta1 Iqch Aagab Trp53rkb Ruvbl2
Gys1 Zfpl1 Cdca5 Prmt7 Zfp933 Acsf3 Acap2 Nf2 Mapkapk5 Ahcyl1 Wdr25 Wars1 Bmal1 Tfam Bms1 Rplp2 Psma2 Mrpl32 Mettl9 Ciao3 Traf2 G3bp1 Nlk Rfx2 Zfp868
Med23 Pacc1 Cnpy3 Cnnm4 Snrnp200 1810024B03Rik Rab4b Ndufa10 Cabin1 Cnot6 Sde2 Rnf7 Sf3a3 Mia2 Csde1 Trmt44 Rpl23 Pwwp2a Vps51 Cenpe Srek1ip1 Cwc27 H4c17 Tomm40 Fanci
Mfsd8 Map3k10 Kansl2 Ube2j2 Slc38a5 Ubqln1 Calm1 Dhx30 Gpbp1l1 Kctd5 Cdca8 Airim Nudt2 Kif24 Diaph1 Pxk Lrwd1 Alkbh4 H3c6 Lsm10 Atp5mj Ttbk2 Lrrc45 Cenpx Ddb1
Tmem94 Tle4 Ift88 Trip4 Kif2c Cltc Pibf1 Dis3 Traf7 Znhit3 Rfc4 Gatad2a Crebzf Spns1 Tpcn1 Drc10 Zmat2 Tbp Psmb2 Tmem60 Phtf2 Kifbp Hexim1 Klhl20 Snw1
Bub1 Ndufb3 Gtf3c6 Hycc2 Emsy Snrpc Ssbp2 Dynlt1b Rrp1 Dus2 Ddx28 Itsn1 Cryzl1 Prdm4 1700008O03Rik Tcerg1 Wdr74 Nol6 Dnm2 Rbm22 Gm51425 Dus1l Dcaf15 Ccdc34 Alg10
Usp12 Rnf5 Dnttip2 Arl6ip1 Matcap2 Mtres1 Tmem39a Eml6 Smu1 Pole3 Ctnnb1 4933430I17Rik Plag1 Stx18 Sp1 Klhdc4 Ogfod1 Nudt21 Togaram1 Klhl28 Hnrnpl Paip2b Elmo2 Clptm1l Arf2
Tas2r134 Zfp513 Hscb Chek2 Atxn7l2 Rrs1 Acbd5 Stk11 Fam53c Cacng2 Cpped1 Ube2o Med17 Rcl1 Ift27 Cdk11b Dnajc30 Bud23 Prc1 Ptbp1 Cry2 Wdr70 Tnrc6b Prepl Kat6b
Camkmt Zbtb3 Dnajc18 Mphosph10 Mcee Gtpbp8 Dot1l Zc3hc1 Gnl2 Rps27a Rbm48 Pex1 Clhc1 Cand1 Stt3a Prrg2 Nosip Gm5165 Zmym6 Sarnp Ormdl2 Hikeshi Slc25a25 Tsn Pelp1
Uchl5 Ro60 Bcas3 Gm6712 Dut Srm Sphk2 Rpl18 Gid4 Galk2 Cops2 Ddx20 Sart3 Iscu Slc39a10 Fam204a Txn2 Lztr1 Sec22b Rbsn Ranbp2 Zfp146 Slf2 Rad54l2 Kat7
Foxj1 Etfdh Emc7 4930579G24Rik Dusp6 Maco1 B3galnt2 Rbm5 Mtmr9 Pus10 Tonsl Map3k3 E4f1 Vamp4 Vcp Ska2 Prr11 Trib3 Ppwd1 Cenpk Tmem9 Sun1 Cdc25a Rmp24 Tmem242
Rps19bp1 Pip5k1c Rpl8 Ptcd3 Polr1a Hmgcr Dad1 Abhd4 Mon1b Dohh Tmem134 Aip Vps33a Chordc1 Ufsp2 Cfap96 Tut1 Fdft1 Zfyve21 Xrcc3 Nt5c3 Serac1 Scrt1 Gtf2h5 Poln
Haus3 Map2k4 Lmtk3 Nup153 Txndc11 Man1b1 Zfp654 Cggbp1 Rlf Zfp691 Mrpl12 Dnajc16 Mrto4 Jpt2 Emc1 Tmem101 Hnrnpr Them6 Aopep Gtse1 Zswim4 Wdr59 Rexo1 Nap1l1 Iqsec3
Mzf1 Copz1 Zmym5 Supt7l Slc4a1ap Polr3f Dzank1 Ints4 Gls Slc16a5 Ndufaf1 Nxt1 Ccdc61 Wrnip1 Tbck Ppp1r8 Aimp1 Hjurp A730008H23Rik Rpl27 Tbc1d22a Zfp277 Sap130 Rsbn1 Dock4
Tspyl1 Chd9 Dedd Skic8 Zfp961 Zfp869 Nck1 Cmc2 Cenpn Tubgcp6 Mapre2 Acyp1 Dcaf7 Cct8 Dhx8 Armc9 Cxcl5 Xpc Rps12 Lsm3 Asxl1 Ppp6r3 Acp2 Zfand2a Dnttip1

Factor: Notch1 (notch 1)
